GO term: 5'-3' DNA exonuclease activity
Species: Arabidopsis thaliana
Database: Gene Ontology annotations
Description: Catalysis of the sequential cleavage of mononucleotides from a free 5' terminus of a DNA molecule.
Identifier: GO:0035312
Synonyms: 5'-3' exodeoxyribonuclease activity
Parent terms: is a 5'-3' exonuclease activity; is a DNA exonuclease activity, producing 5'-phosphomonoesters
Child terms with annotated genes: single-stranded DNA 5'-3' DNA exonuclease activity (1)
Aspect: molecular function
Evidence codes: IBA biological aspect of ancestor; IEA electronic annotation

Genes annotated directly (2):
- AT1G29630 (5'-3' exonuclease family protein): enables, IEA
- AT1G18090 (5'-3' exonuclease family protein): enables, IEA

Genes annotated directly: enables, IBA (4):
AT1G19025 AT2G45700 SNM1 AT2G13840

Further genes annotated to more specific terms (1):
- AT5G60370 (exonuclease V-like protein)
